Gene list: INTS2
Species: Homo sapiens
Database: Enrichr library BioPlex 2017
Set type: proteins that physically interact with the named protein or belong to its complex
Resource: http://bioplex.hms.harvard.edu/

Genes (10):
- CD70 (CD70 molecule)
- DPEP1 (dipeptidase 1)
- VSIG1 (V-set and immunoglobulin domain containing 1)
- FAS (Fas cell surface death receptor)
- SCN2B (sodium voltage-gated channel beta subunit 2)
- SLC15A1 (solute carrier family 15 member 1)
- FAM174A (family with sequence similarity 174 member A)
- APLNR (apelin receptor)
- CD274 (CD274 molecule)
- DKKL1 (dickkopf like acrosomal protein 1)
